Gene list: PMC9746818-jciinsight-7-152886-s077.pdf-41-ENSG00000177853 ZNF518A
Species: Homo sapiens
Database: Enrichr library Rummagene transcription factors
Study: PMC9746818
Set type: gene sets mined from supplementary tables of open-access papers
Resource: https://rummagene.com/

Genes (28):
ADAM32 AGO3 ALKBH5 CMTR2 EPG5 FBXL12 GLYCTK LONRF1 LRRC25 MBOAT4 MRRF N4BP3 NBR1 NENF NFKBIA PLA2G12A PLPBP PSMD1 RAP1A RNASEH2C RPRD2 RSF1 SDHAF3 SLC35B2 SPIN4
TUBA1C VPS36 ZNF598
